cellular response to vitamin D
Bos taurus, Gene Ontology annotations

Any process that results in a change in state or activity of a cell (in terms of movement, secretion, enzyme production, gene expression, etc.) as a result of a vitamin D stimulus.

Identifier: GO:0071305
Synonyms: cellular response to calciferol
Parent terms: is a response to vitamin D; is a cellular response to vitamin; is a cellular response to lipid; is a cellular response to oxygen-containing compound
Child terms with annotated genes: vitamin D receptor signaling pathway (2)
Aspect: biological process
Evidence codes: IEA electronic annotation

Genes annotated directly: involved in, IEA (4):
A0AAF6ZDH4, CDON, CYP27B1, VDR

Further genes annotated to more specific terms (1):
- NCOA3 (nuclear receptor coactivator 3)
